# CUGAAGU

Organism: Arabidopsis thaliana
Source: miEAA, miRBase Seed family mature

microRNAs (1):
- ath-miR5656
